GO term: ATP transmembrane transporter activity
Species: Rattus norvegicus
Database: Gene Ontology annotations
Description: Enables the transfer of ATP, adenosine triphosphate, from one side of a membrane to the other.
Identifier: GO:0005347
Parent terms: is a adenine nucleotide transmembrane transporter activity; is a purine ribonucleotide transmembrane transporter activity
Child terms with annotated genes: ATP:ADP antiporter activity (6); ATP:phosphate antiporter activity (4)
Aspect: molecular function
Evidence codes: IEA electronic annotation; ISO sequence orthology; ISS sequence or structural similarity

Genes annotated directly (7):
- Ankh (ANKH inorganic pyrophosphate transport regulator): enables, ISO
- Panx1 (Pannexin 1): enables, ISS; IEA; ISO
- Slc17a9 (solute carrier family 17 member 9): enables, ISO
- Slc25a17 (solute carrier family 25 member 17): enables, IEA; ISO
- Slc25a24 (solute carrier family 25 member 24): enables, IEA; ISO
- Slc25a41 (solute carrier family 25, member 41): enables, ISS; ISO
- Slc25a42 (solute carrier family 25, member 42): enables, ISS; ISO

Further genes annotated to more specific terms (7):
Slc25a23 Slc25a25 Slc25a31 Slc25a4 Slc25a5 Slc25a5l1 Slc35b1
